Phenotype: dorsal root ganglion degeneration
Species: Mus musculus
Database: Mouse Genome Informatics, Mammalian Phenotype annotations of single-gene genotypes
Description: retrogressive pathological change of a group of sensory nerve cell bodies located on the dorsal spinal roots within the vertebral column
Identifier: MP:0008492
Parent terms: is a abnormal dorsal root ganglion morphology

Genes whose perturbation gives this phenotype (4):
- Gt(ROSA)26Sor (gene trap ROSA 26, Philippe Soriano): Gt(ROSA)26Sor<tm1(H1/tetO-RNAi:Fxn)Dhg>/Gt(ROSA)26Sor<+> PMID:29257745
- Nmnat2 (nicotinamide nucleotide adenylyltransferase 2): Nmnat2<Gt(EUCE0262a08)Hmgu>/Nmnat2<Gt(EUCE0262a08)Hmgu> PMID:23946398
- Sox10 (SRY (sex determining region Y)-box 10): Sox10<Dom>/Sox10<Dom> PMID:11156606
- tor (tortured): tor/tor
